Set: GOBP_NEGATIVE_REGULATION_OF_NUCLEAR_DIVISION
Species: Homo sapiens
Database: MSigDB 2026.2.Hs, GO biological process
Description: negative regulation of nuclear division
Exact source: GO:0051784

Members (71):
ZWINT, CCNB1, ZW10, NANOS2, ANAPC15, DYNLL1, NDC80, KNTC1, MAD2L1, NUF2, HORMAD2, SPC25, USP44, TOM1L2, BMP7, BMP4, CHEK1, MAD2L1BP, XRCC3, DYNLL2, TRIP13, AURKB, DYNC1H1, PRAP1, RAD1,
SKA1, PLK1, DYNLT1, DYNC1I1, MAD2L2, APC, DYNLRB1, AURKC, SPC24, TEX14, ZWILCH, IK, TTK, FBXO5, CDK5RAP2, DUSP1, KNL1, SPDL1, RAD21, PRP4K, FBXO43, BUB3, TPR, DYNC1I2, DYNC1LI1,
BUB1, SKA3, DMRT1, CENPF, KLHL22, GEN1, ZNF207, HORMAD1, NME6, BUB1B, BIRC5, DYNLRB2, ATM, LCMT1, MAD1L1, HASPIN, INCENP, TOM1L1, CDCA8, CDC20, DYNLT3
